Phenotype: Midclavicular aplasia
Species: Homo sapiens
Database: Human Phenotype Ontology gene annotations
Description: Developmental defect resulting in congenital absence of the middle portion of the clavicle.
Identifier: HP:0006638
Synonyms: Missing middle part of collarbone
Parent terms: is a Aplasia/Hypoplasia of the clavicles

Genes with this phenotype in their diseases (1):
- PORCN (porcupine O-acyltransferase): focal dermal hypoplasia (OMIM:305600)
